Disease: combined pituitary hormone deficiency 3
Species: Danio rerio
Database: Alliance of Genome Resources disease annotations
Description: A combined pituitary hormone deficiency that has material basis in homozygous mutation in the LHX3 gene on chromosome 9q34.
Identifier: DOID:0061021
Synonyms: COMBINED PITUITARY HORMONE DEFICIENCY TYPE 3; combined pituitary hormone deficiency with rigid cervical spine; CPHD3; NON-ACQUIRED COMBINED PITUITARY HORMONE DEFICIENCY; Non-acquired combined pituitary hormone deficiency-deafness-rigid cervical spine syndrome; NON-ACQUIRED COMBINED PITUITARY HORMONE DEFICIENCY WITH SPINE ABNORMALITIES
Parent terms: is a autosomal recessive disease; is a sensorineural hearing loss; is a combined pituitary hormone deficiency
Evidence codes: IEA electronic annotation

Associated genes (1):
- lhx3 (LIM homeobox 3): implicated via orthology, IEA based on LHX3 (Hsa)
